Gene set: acly
Species: Homo sapiens
Database: Harmonizome dataset GeneRIF Biological Term Annotations
Description: ATP citrate lyase. ATP citrate lyase is the primary enzyme responsible for the synthesis of cytosolic acetyl-CoA in many tissues. The enzyme is a tetramer (relative molecular weight approximately 440,000) of apparently identical subunits. It catalyzes the formation of acetyl-CoA and oxaloacetate from citrate and CoA with a concomitant hydrolysis of ATP to ADP and phosphate. The product, acetyl-CoA, serves several important biosynthetic pathways, including lipogenesis and cholesterogenesis. In nervous tissue, ATP citrate-lyase may be involved in the biosynthesis of acetylcholine. Multiple transcript variants encoding distinct isoforms have been identified for this gene. [provided by RefSeq, Dec 2014] (NCBI Entrez Gene Database, 47)
Set type: biological term
Association: gene-biological term associations from literature-supported statements describing functions of genes
Measurement: association by literature curation

Genes (7):
- ENO1 (enolase 1)
- FASN (fatty acid synthase)
- MORC2 (MORC family CW-type zinc finger 2)
- ACACA (acetyl-CoA carboxylase alpha)
- ACLY (ATP citrate lyase)
- PRKAA1 (protein kinase AMP-activated catalytic subunit alpha 1)
- TP53 (tumor protein p53)
